Organism: Mus musculus
Source: Rat Genome Database disease ontology annotations
Evidence codes: IAGP association of genotype and phenotype; ISO sequence orthology

Genes annotated directly (2):
- Nsd1 (nuclear receptor-binding SET-domain protein 1): ISO from ClinVar PMID:25741868
- Six3 (sine oculis-related homeobox 3): IAGP from MouseDO; ISO from CTD; ISO from OMIM; 1 more

Disease: holoprosencephaly 2
A holoprosencephaly that has material basis in mutation in the homeobox-containing SIX3 gene on chromosome 2p21.
Identifier: DOID:0110872
Synonyms: HPE2
Parent terms: is a autosomal dominant disease; is a holoprosencephaly
